Chronic ulcer of unspecified site
Homo sapiens, Enrichr library PheWeb 2019

Set type: genes mapped to variants associated with a trait
Resource: http://pheweb.sph.umich.edu/

Genes (10):
ADAMTS16, BLOC1S5-TXNDC5, CACNA1C, CAPN13, CASC3, DCLK1, HHAT, KCNN3, PCDH10, TXNDC5
